Noonan syndrome with multiple lentigines 2
Rattus norvegicus, Rat Genome Database disease ontology annotations

A Noonan syndrome with multiple lentigines that has material basis in heterozygous mutation in the RAF1 gene on chromosome 3p25.

Identifier: DOID:0080549
Synonyms: LEOPARD syndrome 2; LPRD2
Parent terms: is a Noonan syndrome with multiple lentigines
Evidence codes: ISO sequence orthology

Genes annotated directly (1):
- Raf1 (Raf-1 proto-oncogene, serine/threonine kinase): ISO from CTD; ISO from OMIM; ISO from ClinVar PMID:14701845
